Organism: Rattus norvegicus
Source: Rat Genome Database disease ontology annotations
Evidence codes: ISO sequence orthology

Genes annotated directly (1):
- Kif11 (kinesin family member 11): ISO from OMIM; ISO from ClinVar PMID:16199547

Disease: microcephaly with or without chorioretinopathy, lymphedema, or mental retardation
A syndrome characterized by variable expression of microcephaly, ocular disorders including chorioretinopathy, congenital lymphedema of the lower limbs, and mild to moderate intellectual disability.
Identifier: DOID:0060349
Synonyms: CDMMR syndrome; chorioretinal dysplasia-microcephaly-mental retardation syndrome; KIF11-RELATED CONDITION; KIF11-RELATED DISORDERS; lymphedema and retinal folds with ficrocephaly and microphthalmos; lymphedema and retinal folds with microcephaly and microphthalmos
Parent terms: is a autosomal dominant disease; is a intellectual disability; is a microcephaly; is a syndrome; is a lymphedema; is a Facies; is a Retinal Dysplasia
